# gamma-tubulin complex

Organism: Dictyostelium discoideum
Source: Gene Ontology annotations
Aspect: cellular component
Evidence codes: IBA biological aspect of ancestor; IEA electronic annotation

A multiprotein complex composed of gamma-tubulin and other non-tubulin proteins. Gamma-tubulin complexes are localized to microtubule organizing centers, and play an important role in the nucleation of microtubules. The number and complexity of non-tubulin proteins associated with these complexes varies between species.

Genes annotated directly (4):
- bloc1s2 (biogenesis of lysosome-related organelles complex-1, subunit 2): part of, IBA
- spc97 (spindle pole body component 97): part of, IBA
- spc98 (spindle pole body component 98): part of, IBA
- tubC (gamma tubulin): part of, IEA

Identifier: GO:0000930
Parent terms: is a protein-containing complex; part of microtubule organizing center
Child terms with annotated genes: gamma-tubulin ring complex (1)
